Gene set: positive regulation of epidermal growth factor receptor signaling pathway
Species: Homo sapiens
Database: Harmonizome dataset GO Biological Process Annotations
Description: Any process that activates or increases the frequency, rate or extent of epidermal growth factor receptor signaling pathway activity. (Gene Ontology, GO_0045742)
Link: http://amigo.geneontology.org/amigo/term/GO:0045742
Set type: biological process
Association: gene-biological process associations from curated gene annotations
Measurement: association by literature curation

Genes (22):
- NUP62 (nucleoporin 62)
- ADRA2B (adrenoceptor alpha 2B)
- EGF (epidermal growth factor)
- AGT (angiotensinogen)
- FASLG (Fas ligand)
- AFAP1L2 (actin filament associated protein 1 like 2)
- ADAM17 (ADAM metallopeptidase domain 17)
- EPGN (epithelial mitogen)
- EREG (epiregulin)
- ADORA1 (adenosine A1 receptor)
- PDE6H (phosphodiesterase 6H)
- ADRA2A (adrenoceptor alpha 2A)
- PLAUR (plasminogen activator, urokinase receptor)
- HAP1 (huntingtin associated protein 1)
- ADRA2C (adrenoceptor alpha 2C)
- TGFA (transforming growth factor alpha)
- NEURL1 (neuralized E3 ubiquitin protein ligase 1)
- GPER1 (G protein-coupled estrogen receptor 1)
- FBXW7 (F-box and WD repeat domain containing 7)
- MMP9 (matrix metallopeptidase 9)
- PDE6G (phosphodiesterase 6G)
- SOS1 (SOS Ras/Rac guanine nucleotide exchange factor 1)
